# familial male-limited precocious puberty

Organism: Xenopus laevis
Source: Alliance of Genome Resources disease annotations
Evidence codes: IEA electronic annotation

An endocrine system disease characterized by onset in early childhood of accelerated growth, early development of secondary sexual characteristics, and reduced adult height in males only that has material basis in heterozygous mutation in the LHCGR gene on chromosome 2p16.3.

Associated genes (1):
- lhcgr.S (luteinizing hormone/choriogonadotropin receptor S homeolog): implicated via orthology, IEA based on LHCGR (Hsa)

Identifier: DOID:0111545
Synonyms: familial gonadotrophin-independent sexual precocity; familial gonadotropin-independent male-limited sexual precocity; familial gonadotropin-independent sexual precocity; familial precocious puberty; familial testotoxicosis; FMPP
Parent terms: is a autosomal dominant disease; is a Precocious Puberty
